# protein trimerization

Organism: Xenopus laevis
Source: Gene Ontology annotations
Aspect: biological process
Evidence codes: IEA electronic annotation

The formation of a protein trimer, a macromolecular structure consisting of three noncovalently associated identical or nonidentical subunits.

Genes annotated directly (2):
- cd74.S (CD74 molecule S homeolog): acts upstream of or within, IEA
- cd74.L (CD74 molecule L homeolog): acts upstream of or within, IEA

Identifier: GO:0070206
Synonyms: protein trimer assembly; protein trimer biosynthesis; protein trimer biosynthetic process; protein trimer formation
Parent terms: is a protein complex oligomerization
